# hsa-mir-196a1

Organism: Homo sapiens
Source: miEAA, NPInter mature

microRNAs (1):
- hsa-miR-106a-3p
